Organism: Homo sapiens
Source: Harmonizome dataset HPO Gene-Disease Associations
Set type: phenotype
Association: gene-phenotype associations by mapping disease genes to disease phenotypes
Measurement: association by data aggregation

Genes (401):
LAMTOR2, ITGA3, TNFRSF1A, NCF2, COL6A2, RAG2, DEAF1, OCRL, WASHC5, DRC1, HYDIN, TCF3, STX1A, SOX11, CD40, ROR2, AGA, MSH2, PLP1, STAT3, RAD51C, NBN, FANCD2, TSC1, SH2D1A,
PLCG2, PIK3CD, RTEL1, MAN2B1, DNAH5, TCTN3, COL5A2, FERMT3, MYO5A, C7, MCM4, NCF1, HAX1, ZBTB24, GUSB, FANCL, CD3G, SMARCA4, SPINK5, COL11A2, DNAL1, FANCG, ABCA12, TCIRG1, NFKB2,
GLB1, TERC, BCR, LBR, ODAD1, SBDS, STK4, SNX10, MGP, ADAMTSL2, CFTR, CTSC, HACD1, PEPD, PSAP, ATM, IGHM, SLC26A2, FANCE, AK2, WRAP53, TRPS1, SNRPN, DNAAF1, RFX5,
RUNX2, ATRX, ODAD3, MS4A1, CCDC22, VPS13A, ELANE, COL6A3, CYBB, CORO1A, UMPS, ALOX12B, TGFB1, RBCK1, MNX1, CISD2, ELP1, IL10RA, NKX2-1, TNFSF11, LIPN, IL2RG, SLC3A1, DRC2, FANCA,
SCN9A, DNAAF4, FLNA, THOC6, CD79B, PTPN22, CR2, CD79A, ODAD2, HLA-DPB1, UNC119, C1QC, UBE3B, CTC1, ICOS, CD40LG, TNXB, ACP5, DNMT3B, RAB3GAP2, C1R, AP3B1, GBA1, HPSE2, CTLA4,
UNC93B1, STAT1, IGLL1, NOTCH3, CFI, KCTD1, ADA, WDR19, LRBA, FAT4, HLA-B, SLC46A1, COL1A1, ATP7A, FBXL4, AIRE, ITGB2, ZMYND10, C8B, ALMS1, TBX6, MSH6, NIPAL4, TGM1, C3,
FADD, CLIP2, BMPR1A, CAVIN1, HYAL1, RPGR, GNS, CASP8, C5, ALG13, CFH, FANCF, DDR2, NFKBIA, UNG, RFXANK, SFTPC, RFC2, BIRC3, NHP2, SCNN1G, NELFA, NOTCH2, NCF4, BAZ1B,
GAA, ALPL, FMO3, JAGN1, PLOD1, IL17F, SCNN1B, FGFR3, IL10RB, TGFBR2, CLDN19, MECP2, NAA10, FOXC2, PSTPIP1, PSENEN, VANGL1, INPPL1, IRAK4, SPAG1, FLVCR1, MC2R, MLH1, CD3E, DNAI2,
SLC52A3, NME8, ECM1, PRTN3, PMS1, CYP4F22, ITGA7, CD81, TBX1, FANCI, ORC6, NPHS1, CFD, COL5A1, PIK3CA, CXCR4, ADNP, CIITA, CD3D, TAP1, EPG5, APRT, CLEC7A, CCDC40, RMRP,
SLC39A4, LRIG2, DNAH11, BTK, FBN1, RYR1, IKBKG, G6PC3, MBTPS2, IL2RA, TRAC, LIMK1, C1QB, CARD9, COL6A1, COL2A1, GTF2H5, STIM1, TBCE, FANCM, DHCR7, SCNN1A, PRKCD, ERCC3, DNAAF3,
TNFRSF11A, CHRM3, CEBPE, DNAAF2, PTPRC, PSEN1, IL17RA, EPCAM, TINF2, DSG1, INSR, DNAI1, LETM1, WFS1, DYNC2I2, MAGT1, PCNT, DNAAF19, FANCB, FUCA1, DCTN4, MANBA, CD19, ZAP70, TNFSF12,
RSPH4A, ITK, SMN1, SMARCAL1, TBL2, CCNO, DNAAF5, DNAAF11, CLDN16, WNT5A, NDN, GTF2I, COG4, CYBA, RAB27A, NSD2, GATA2, ARID1B, SLX4, DOCK8, COG6, PCYT1A, JAK3, ARSB, PMS2,
OFD1, LRRFIP2, PIK3R1, RSPH9, SMARCB1, EHMT1, BLNK, BRCA2, CFAP298, PNP, WAS, NECTIN1, GALNS, DCLRE1C, TAPBP, BLM, TAP2, SELENON, FCN3, CARD11, PALB2, CLCN7, NAGLU, STING1, SMPD1,
POLE, SRCAP, LRRC8A, RAG1, CD247, EXT1, FANCC, IDS, TAFAZZIN, FOXP1, TRAF3IP2, ELN, SLC7A9, SLC35A1, LCK, FBLN5, HGSNAT, AICDA, SLC37A4, MLH3, DLL3, KMT2D, C6, GJB2, PGM3,
DKC1, TICAM1, PRPS1, LAMA3, TERT, TPM2, MALT1, GTF2IRD1, CCBE1, ERCC2, ACTA1, LYST, IL21R, SERAC1, CREBBP, FCGR3A, CD8A, MYL2, IL21, SMARCE1, TSC2, ERCC4, TPM3, HOXA13, RFXAP,
KRAS, ARID1A, MAPK1, EFEMP2, BRIP1, ORAI1, ASAH1, C1QA, NOP10, SGSH, MGME1, WIPF1, KAT6B, RSPH1, TP63, SLC35A2, IDUA, TYK2, TNFRSF13C, CCDC39, TNFRSF13B, USB1, PLG, GNPTAB, IL7R,
CRKL

Gene list: recurrent infections
Increased susceptibility to microbial infections, as manifested by recurrent episodes of infection. (Human Phenotype Ontology, HP_0002719)
Link: http://compbio.charite.de/hpoweb/showterm?id=HP:0002719
